omega peptidase activity
Homo sapiens, Harmonizome dataset GO Molecular Function Annotations 2025

Catalysis of the removal of terminal peptide residues that are substituted, cyclized or linked by isopeptide bonds (peptide linkages other than those of alpha-carboxyl to alpha-amino groups). (Gene Ontology, GO_0008242)

Link: http://amigo.geneontology.org/amigo/term/GO:0008242
Set type: molecular function
Association: gene-molecular function associations from curated gene annotations
Measurement: association by literature curation

Genes (8):
APEH, ASRGL1, BACE1, GGH, GGT1, GGT5, GGT7, UCHL1
